Curated Gene Ontology annotations of one organism
Evidence codes: EXP inferred from experiment

extracellular region (cellular component, GO:0005576)
- C0HK26 (Tau-AnmTx Ueq 12-1): located in, EXP PMID:28468269

Organism: Urticina eques
